regulation of glycolytic process
Xenopus laevis, Gene Ontology annotations

Any process that modulates the frequency, rate or extent of glycolysis.

Identifier: GO:0006110
Synonyms: regulation of glycolysis involved in cellular glucose homeostasis
Parent terms: is a regulation of purine nucleotide catabolic process; is a regulation of generation of precursor metabolites and energy; is a regulation of carbohydrate catabolic process; is a regulation of ATP metabolic process
Regulates: regulates glycolytic process
Aspect: biological process
Evidence codes: IEA electronic annotation

Genes annotated directly (1):
- slc2a6.L (solute carrier family 2 (facilitated glucose transporter), member 6 L homeolog): acts upstream of or within, IEA
